Gene set: Protein_NANOG_17093407
Species: Homo sapiens
Database: Harmonizome dataset ESCAPE Omics Signatures of Genes and Proteins for Stem Cells
Study: PMID:17093407
Set type: PubMedID
Association: gene-PubMedID associations by PubMedID of publication reporting gene signature
Measurement: association by data aggregation

Genes (16):
RIF1, NACC1, SALL1, NR0B1, SALL4, ILF3, HDAC2, REST, ZNF281, AHCTF1, WAPL, ZMYM2, ESRRB, POU5F1, SP1, TRIM28
